spindle elongation integrity defective early emb
Caenorhabditis elegans, WormBase phenotype annotations

The embryos exhibit defects in the cell cycle process whereby the distance is lengthened between poles of the spindle.

Identifier: WBPhenotype:0000765
Parent terms: is a mitotic spindle defective early emb

Genes whose perturbation gives this phenotype (29):
- rack-1 (Small ribosomal subunit protein RACK1): (RNAi) WBPaper00034709
- air-2 (Aurora/IPL1-related protein kinase 2): (RNAi) WBPaper00029322
- kxd-1 (KxDL domain-containing protein): (RNAi) WBPaper00025054
- goa-1 (Guanine nucleotide-binding protein G(o) subunit alpha): (RNAi) WBPaper00035112
- zen-4 (Kinesin-like protein): (RNAi) WBPaper00035112
- ama-1 (DNA-directed RNA polymerase II subunit RPB1): (RNAi) WBPaper00025054
- par-3 (PDZ domain-containing protein;Partitioning defective protein 3): (RNAi) WBPaper00035112
- ptc-1 (Protein patched homolog 1;SSD domain-containing protein): (RNAi) WBPaper00035112
- par-2 (RING-type domain-containing protein): (RNAi) WBPaper00029322; (RNAi) WBPaper00035112
- dlgr-1 (NET domain-containing protein;Protein kinase domain-containing protein): (RNAi) WBPaper00025054
- klp-7 (Kinesin-like protein): (RNAi) WBPaper00025054; (RNAi) WBPaper00035112
- gpr-2 (G-protein regulator 2): (RNAi) WBPaper00030799; (RNAi) WBPaper00029322; (RNAi) WBPaper00035112
- ekl-1 (Tudor domain-containing protein): (RNAi) WBPaper00025054
- tpxl-1 (TPX2 domain-containing protein): (RNAi) WBPaper00025054
- rsa-1 (Serine/threonine-protein phosphatase 2A regulatory subunit rsa-1): (allele) WBPaper00041923; (RNAi) WBPaper00025054
- mel-26 (Protein maternal effect lethal 26;Protein roadkill): (RNAi) WBPaper00025054
- gpr-1 (G-protein regulator 1): (RNAi) WBPaper00030799; (RNAi) WBPaper00029322; (RNAi) WBPaper00035112
- zyg-8 (Serine/threonine-protein kinase zyg-8): (RNAi) WBPaper00025054
- pfd-1 (putative prefoldin subunit 1): (RNAi) WBPaper00025054
- F44A2.3 (Lipid-binding serum glycoprotein C-terminal domain-containing protein): (RNAi) WBPaper00025054
- air-1 (Aurora kinase): (RNAi) WBPaper00003325
- C27D9.1 (F-box domain-containing protein): (RNAi) WBPaper00035112
- bmk-1 (Kinesin-like protein): (RNAi) WBPaper00030799; (RNAi) WBPaper00035112
- gpa-16 (Guanine nucleotide-binding protein alpha-16 subunit): (RNAi) WBPaper00035112
- mbk-2 (Dual specificity tyrosine-phosphorylation-regulated kinase mbk-2): (RNAi) WBPaper00006311
- ima-3 (Importin subunit alpha-3): (RNAi) WBPaper00035112
- tbcd-1 (Tubulin-specific chaperone D): (RNAi) WBPaper00025054
- ppfr-1 (Serine/threonine-protein phosphatase 4 regulatory subunit 1): (RNAi) WBPaper00032438
- epg-2 (Ectopic P granules protein 2): (RNAi) WBPaper00025054
